regulation of glycogen catabolic process
Rattus norvegicus, Gene Ontology annotations

Any process that modulates the frequency, rate or extent of the chemical reactions and pathways resulting in the breakdown of glycogen.

Identifier: GO:0005981
Synonyms: regulation of glycogen breakdown; regulation of glycogen catabolism; regulation of glycogen degradation; regulation of glycogenolysis
Parent terms: is a regulation of carbohydrate catabolic process; is a regulation of glycogen metabolic process
Regulates: regulates glycogen catabolic process
Child terms with annotated genes: negative regulation of glycogen catabolic process (3); positive regulation of glycogen catabolic process (7)
Aspect: biological process
Evidence codes: IDA direct assay; IEA electronic annotation; ISO sequence orthology

Genes annotated directly (7):
- Pomc (proopiomelanocortin): acts upstream of or within, ISO
- Ppp1ca (protein phosphatase 1 catalytic subunit alpha): involved in, IDA PMID:7720853
- Ppp1cb (protein phosphatase 1 catalytic subunit beta): involved in, IDA PMID:7720853
- Ppp1r3b (protein phosphatase 1, regulatory subunit 3B): involved in, IDA PMID:11716774; IDA PMID:7720853; IEA
- Ppp1r3c (protein phosphatase 1, regulatory subunit 3C): involved in, IDA PMID:11716774; IEA
- Ppp1r3d (protein phosphatase 1, regulatory subunit 3D): involved in, IDA PMID:11716774
- Ppp1r3e (protein phosphatase 1, regulatory subunit 3E): involved in, IDA PMID:15752363

Further genes annotated to more specific terms (8):
Avpr1a, Phkb, Adcy10, Phka1, Hmgb1, Ins2, Phkg2, Adra1b
